# Asthma with exacerbation

Organism: Homo sapiens
Source: Enrichr library PheWeb 2019
Set type: genes mapped to variants associated with a trait
Resource: http://pheweb.sph.umich.edu/

Genes (20):
IGSF10, TCERG1L, TMEM114, IGLL1, DYSF, AL117190.3, COL4A1, THEMIS, TMCC3, MCTP1, TUSC1, KLHL4, DPPA2, ARHGAP24, RNF152, MIER3, TEKT5, CROCC, BCL11B, ADGRL4
